Organism: Homo sapiens
Source: Gene Ontology annotations
Aspect: biological process
Evidence codes: IEA electronic annotation

Genes annotated directly: involved in, IEA (8):
ADGRB3, C1QL1, EPHA4, ITGB1, NGEF, PLXNC1, SARM1, VANGL2

Further genes annotated to more specific terms (2):
- TREM2 (triggering receptor expressed on myeloid cells 2)
- KCNK13 (potassium two pore domain channel subfamily K member 13)

GO term: regulation of synapse pruning
Any process that modulates the frequency, rate or extent of synapse pruning.
Identifier: GO:1905806
Synonyms: regulation of synapse clearance; regulation of synapse disassembly; regulation of synapse elimination; regulation of synapse removal
Parent terms: is a regulation of synapse organization
Regulates: regulates synapse pruning
Child terms with annotated genes: positive regulation of synapse pruning (1); regulation of excitatory synapse pruning (1)
